serine-type peptidase activity (GO:0008236)
Homo sapiens, miEAA, GO Annotations indirect mature

microRNAs (297):
hsa-let-7f-5p, hsa-miR-1-3p, hsa-miR-103a-3p, hsa-miR-107, hsa-miR-1203, hsa-miR-122-5p, hsa-miR-1233-5p, hsa-miR-1236-5p, hsa-miR-1237-5p, hsa-miR-1238-5p, hsa-miR-124-3p, hsa-miR-1252-5p, hsa-miR-1253, hsa-miR-1262, hsa-miR-1273h-5p, hsa-miR-1285-3p, hsa-miR-1289, hsa-miR-1299, hsa-miR-1301-3p, hsa-miR-130a-3p, hsa-miR-130b-3p, hsa-miR-130b-5p, hsa-miR-1343-5p, hsa-miR-139-3p, hsa-miR-140-3p,
hsa-miR-140-5p, hsa-miR-142-3p, hsa-miR-143-3p, hsa-miR-148a-3p, hsa-miR-148b-3p, hsa-miR-149-3p, hsa-miR-152-3p, hsa-miR-155-5p, hsa-miR-15a-5p, hsa-miR-15b-5p, hsa-miR-16-5p, hsa-miR-1827, hsa-miR-183-3p, hsa-miR-184, hsa-miR-186-3p, hsa-miR-1910-3p, hsa-miR-1910-5p, hsa-miR-1914-5p, hsa-miR-1915-5p, hsa-miR-194-3p, hsa-miR-195-5p, hsa-miR-196a-3p, hsa-miR-197-3p, hsa-miR-2110, hsa-miR-219a-2-3p,
hsa-miR-219b-3p, hsa-miR-224-5p, hsa-miR-2277-3p, hsa-miR-2392, hsa-miR-24-3p, hsa-miR-26b-5p, hsa-miR-27a-3p, hsa-miR-27b-3p, hsa-miR-28-5p, hsa-miR-298, hsa-miR-301a-3p, hsa-miR-301b-3p, hsa-miR-302c-3p, hsa-miR-30b-3p, hsa-miR-30c-1-3p, hsa-miR-30c-2-3p, hsa-miR-3125, hsa-miR-3135b, hsa-miR-3139, hsa-miR-3150a-3p, hsa-miR-3151-3p, hsa-miR-3153, hsa-miR-3175, hsa-miR-3185, hsa-miR-3187-5p,
hsa-miR-3191-3p, hsa-miR-3191-5p, hsa-miR-3192-3p, hsa-miR-326, hsa-miR-328-5p, hsa-miR-330-5p, hsa-miR-331-3p, hsa-miR-335-5p, hsa-miR-34b-3p, hsa-miR-3529-3p, hsa-miR-3605-5p, hsa-miR-3611, hsa-miR-3614-5p, hsa-miR-3616-3p, hsa-miR-3659, hsa-miR-3666, hsa-miR-3686, hsa-miR-3689a-3p, hsa-miR-3689b-3p, hsa-miR-3689c, hsa-miR-3692-3p, hsa-miR-374b-3p, hsa-miR-375-3p, hsa-miR-3916, hsa-miR-3929,
hsa-miR-424-5p, hsa-miR-4253, hsa-miR-4261, hsa-miR-4264, hsa-miR-4270, hsa-miR-4271, hsa-miR-4273, hsa-miR-4283, hsa-miR-4286, hsa-miR-4292, hsa-miR-4295, hsa-miR-4311, hsa-miR-4436b-3p, hsa-miR-4437, hsa-miR-4441, hsa-miR-4447, hsa-miR-4452, hsa-miR-4472, hsa-miR-4478, hsa-miR-4487, hsa-miR-4488, hsa-miR-4492, hsa-miR-4498, hsa-miR-4505, hsa-miR-450a-2-3p,
hsa-miR-451b, hsa-miR-4524a-3p, hsa-miR-4524a-5p, hsa-miR-4524b-5p, hsa-miR-4528, hsa-miR-4534, hsa-miR-454-3p, hsa-miR-455-3p, hsa-miR-4632-5p, hsa-miR-4635, hsa-miR-4640-5p, hsa-miR-4649-3p, hsa-miR-4658, hsa-miR-4659a-3p, hsa-miR-4659b-3p, hsa-miR-4664-3p, hsa-miR-4667-5p, hsa-miR-4671-3p, hsa-miR-4677-5p, hsa-miR-4690-3p, hsa-miR-4697-3p, hsa-miR-4697-5p, hsa-miR-4700-5p, hsa-miR-4701-3p, hsa-miR-4709-3p,
hsa-miR-4725-3p, hsa-miR-4726-5p, hsa-miR-4728-5p, hsa-miR-4738-3p, hsa-miR-4738-5p, hsa-miR-4753-3p, hsa-miR-4758-5p, hsa-miR-4762-3p, hsa-miR-4768-5p, hsa-miR-4770, hsa-miR-4779, hsa-miR-4782-5p, hsa-miR-4795-5p, hsa-miR-4802-3p, hsa-miR-484, hsa-miR-485-5p, hsa-miR-497-5p, hsa-miR-5001-5p, hsa-miR-502-5p, hsa-miR-503-5p, hsa-miR-504-3p, hsa-miR-511-5p, hsa-miR-516b-5p, hsa-miR-5189-5p, hsa-miR-518c-5p,
hsa-miR-5197-3p, hsa-miR-520f-3p, hsa-miR-526b-5p, hsa-miR-542-3p, hsa-miR-543, hsa-miR-5571-5p, hsa-miR-5685, hsa-miR-5706, hsa-miR-574-5p, hsa-miR-576-3p, hsa-miR-5787, hsa-miR-580-3p, hsa-miR-584-3p, hsa-miR-6076, hsa-miR-6077, hsa-miR-6088, hsa-miR-6089, hsa-miR-612, hsa-miR-6128, hsa-miR-615-3p, hsa-miR-615-5p, hsa-miR-635, hsa-miR-637, hsa-miR-646, hsa-miR-648,
hsa-miR-6499-3p, hsa-miR-6500-3p, hsa-miR-6503-3p, hsa-miR-6508-3p, hsa-miR-6511a-5p, hsa-miR-6513-3p, hsa-miR-6516-5p, hsa-miR-654-3p, hsa-miR-661, hsa-miR-665, hsa-miR-6716-5p, hsa-miR-6721-5p, hsa-miR-6731-5p, hsa-miR-6732-5p, hsa-miR-6733-5p, hsa-miR-6735-5p, hsa-miR-6736-3p, hsa-miR-6736-5p, hsa-miR-6739-3p, hsa-miR-6739-5p, hsa-miR-6746-5p, hsa-miR-6754-5p, hsa-miR-6756-5p, hsa-miR-6758-5p, hsa-miR-6760-5p,
hsa-miR-6763-5p, hsa-miR-6764-3p, hsa-miR-6766-5p, hsa-miR-6768-5p, hsa-miR-6770-5p, hsa-miR-6771-5p, hsa-miR-6774-5p, hsa-miR-6778-5p, hsa-miR-6779-5p, hsa-miR-6780a-5p, hsa-miR-6780b-5p, hsa-miR-6783-5p, hsa-miR-6785-5p, hsa-miR-6786-5p, hsa-miR-6787-3p, hsa-miR-6788-5p, hsa-miR-6790-5p, hsa-miR-6791-5p, hsa-miR-6797-3p, hsa-miR-6799-5p, hsa-miR-6805-5p, hsa-miR-6809-3p, hsa-miR-6810-5p, hsa-miR-6817-3p, hsa-miR-6824-3p,
hsa-miR-6825-5p, hsa-miR-6830-3p, hsa-miR-6833-3p, hsa-miR-6838-5p, hsa-miR-6841-3p, hsa-miR-6845-3p, hsa-miR-6846-5p, hsa-miR-6847-3p, hsa-miR-6848-5p, hsa-miR-6849-3p, hsa-miR-6852-5p, hsa-miR-6856-5p, hsa-miR-6857-5p, hsa-miR-6859-5p, hsa-miR-6860, hsa-miR-6862-5p, hsa-miR-6873-3p, hsa-miR-6875-3p, hsa-miR-6878-5p, hsa-miR-6879-5p, hsa-miR-6880-5p, hsa-miR-6883-5p, hsa-miR-6884-5p, hsa-miR-6885-5p, hsa-miR-7-5p,
hsa-miR-708-5p, hsa-miR-7106-5p, hsa-miR-7114-5p, hsa-miR-7156-5p, hsa-miR-7160-5p, hsa-miR-744-5p, hsa-miR-762, hsa-miR-765, hsa-miR-766-5p, hsa-miR-7843-5p, hsa-miR-7847-3p, hsa-miR-8082, hsa-miR-8085, hsa-miR-8089, hsa-miR-8485, hsa-miR-875-3p, hsa-miR-877-5p, hsa-miR-92a-2-5p, hsa-miR-92b-5p, hsa-miR-939-3p, hsa-miR-939-5p, hsa-miR-942-5p
